# Medial septal nucleus

Organism: Mus musculus
Source: Enrichr library Allen Brain Atlas
Set type: genes expressed above or below the brain average in a brain structure
Resource: http://www.brain-map.org/

Up-regulated or higher (301):
Il4ra, Patl2, Pcdhac1, Rftn1, Rhbg, Or2v2, Ctnna2, Idh2, Prpf40b, Lbx1, Tsn, Lgsn, Aldh4a1, Lrrc55, C17ORF75, Ctxn1, Hdac11, Tdrd7, Ccdc180, Dusp10, Trpc4, Amigo1, Cnn2, Alcam, Tox,
Ly6h, Elovl6, C12ORF60, Cartpt, Or52b4, Ap2m1, Psma8, Zfp804a, C20ORF194, Gad1, Carf, Etfa, Hhat, Itih3, Lrrc38, Akr1b10, Mest, Scgb3a2, Vav1, Aspm, Cnga4, Baiap3, Cadm1, Fut7, Postn,
Sack1b, Tmc7, Gjd4, Ppp1r16a, Ipo9, Glt6d1, Dync1li1, Mesd, Iqcg, C6ORF15, C17ORF80, Cpb1, Myd88, LOC728392, Bex4, Nsg1, Ralyl, Arl10, Fstl5, Tm4sf20, Rasgrp2, Dlk1, Sqor, Spag11b, Gpr65,
Gnai2, Tmeff2, Zdhhc7, Srebf1, Syt14, Gpatch2, Gpc3, Guf1, Rxfp3, Htr1a, Slc10a4, Oprd1, Recql4, Trp53bp1, Pgls, Gnrh1, Plb1, Rab44, Odf1, Apln, Nts, Frem2, Pilra, Tas2r142-ps5, Clpb,
Sulf2, Ntrk1, Ttll8, Cdh8, Pygb, Pdik1l, Adora2a, Wsb1, Scn5a, Gabrg1, Sar1a, Myo10, Slc22a2, Slc18a3, Penk, Hacd4, Nrp2, Rassf8, Gusb, Aicda, Glra2, Slc6a1, Slc10a2, Syt4, Smurf2,
Mttp, Aco1, Leo1, Ptx3, Insrr, Rit2, Phb1, Col23a1, Mid2, Dlx6, Dner, Dhrs13, Spata18, Tifa, Hc, Or51f2, Cacng5, Sh2d7, Tmem65, Dio1, Parp8, C3ORF67, Rbbp6, Snx29, Zfp521,
Grk5, Mef2a, Lancl3, Chst3, Cacna2d2, Tspan15, Peg10, Galr1, Hap1, Cdc20, Mapk15, Reln, Erp44, Scn3a, Insyn2a, Col9a3, Snx33, Lhx6, Or51i2, Gnl3l, Osbpl9, Unc5d, Cnr1, Mapt, Eef1b2,
Isoc1, Prkn, Agrp, Pld5, Ephx2, Mon1b, Cbx7, Hmgn1, Angptl7, Polk, Xpr1, Peg3, Slc8a1, Igbp1, Pcdhga2, Lypd6, Lpar5, Xpo1, Ripor2, Odad2, Mn1, Frmpd2, Kcnd3, Slc35f1, Elfn1,
Pglyrp3, Rest, Phyh, Nrip3, Slc12a1, Mrps11, Rabif, Faim, Rab33b, C1qtnf3, Ascl1, Wdr6, Coq8b, Mzf1, Pdgfra, Ankrd13d, Magel2, Man1a, Zdbf2, Ano1, Entpd8, Ptprs, Necab1, Myo5b, Dtl,
Gdpd2, Dync2h1, Gbx1, Slc5a7, Rab4b, Abcc6, Nipsnap2, Kiss1r, Tacr3, Gpr88, Ak7, Fhl1, Ngfr, Epm2aip1, Satb1, Acadvl, Ttc12, Shisa7, Sema3c, Pnoc, Etfb, Nrsn2, Isl1, Trpc7, Spcs2,
Gpr149, Egr1, Creb1, Cdhr4, Slc32a1, Mfap3, Calhm4, Apold1, Zcchc12, Atg9b, Trhde, Chpt1, Hoxb8, Lzts1, Ssbp4, Pdcd6, Gprin3, Cxcl14, Oxt, Adamts16, Zic1, C1ORF54, Hoxd10, Ngb, Ythdc1,
Cpne7, Glp1r, Tprkb, Zscan20, Tiam2, Tspan10, Atp11b, Aadacl4, Acly, Plce1, Nup205, Gabra1, Usp11, Ankrd34b, P3h3, Sgcd, Stard4, Msgn1, Nxph2, Unc79, Lmo7, Csrnp3, Rab3b, Slitrk4, Gad2,
KIAA1024L

Down-regulated or lower (300):
Aacs, Abcc1, Acox2, Acsm3, Adamtsl4, Adcy3, Adgrf3, Adipor1, Adrb2, Aen, Agap1, Ak3, Alkbh2, Anapc1, Anapc11, Ankrd33, Ankrd9, Ap3s2, Ap4b1, Arhgap24, Armc7, Arrdc2, Atp8b1, Bche, Bcl2,
Bcl2l13, Bfar, Bhmt, Blnk, Borcs8, Bpifb1, C14ORF105, C16ORF93, C17ORF64, C19ORF40, C1ORF131, C1qbp, C1qtnf12, C2cd3, C5ORF22, C9ORF114, C9ORF156, Cabp2, Calu, Capn3, Cars1, Casp14, Ccdc102a, Ccdc14, Ccdc182,
Ccdc22, Ccdc33, Ccdc8, Ccdc93, Cd40, Cda, Cdk2ap1, Cela2a, Cep68, Cept1, Chd9, Clcnka, Cldn16, Cldnd2, Cndp2, Coasy, Colec11, Cript, Crlf1, Csnk1d, Csrnp1, Csrp3, Ctbs, Cyb5r4, Cyp1a2,
Cyth4, Dapl1, Daxx, Dazap2, Dcaf6, Dcp2, Dcps, Ddx46, Ddx56, Dele1, Dennd2c, Dhdh, Dnaaf10, Dnajc25, Dpp7, Dram2, Dtx2, Dtx3l, Ecm1, Edn3, Ei24, Evc2, Fbln5, Fbxl9, Fbxo30,
Fcgbp, Fetub, Fgd4, Fibin, Filip1l, Flnc, Fn3k, Fnip2, Fsd2, Fth1, Fut2, Fzd9, Gbp4, Gle1, Gnb5, Gng3, Gpatch3, Gpr132, Guca2b, Hddc2, Hdhd2, Heyl, Hlcs, Hnrnph2, Hoxd12,
Hps3, Hps6, Icam4, Ifng, Igfbp1, Ikzf5, Impg1, Insm2, Iqub, Ism1, Itih1, Itpkc, Itsn2, Jrk, Kctd18, KIAA1407, KIAA1919, Kif26b, Kif5b, Krt31, Krt80, Larp6, Larp7, Lcat, Letm1,
Lig3, Lin54, Loxl1, Lrch4, Lrg1, Lrrn4cl, Lsg1, Magea10, Marchf10, Mbtd1, Med18, Mgst3, Micu1, Mknk2, Mlec, Mme, Mon1a, Mrm1, Mrpl53, Mrps18c, Mrps24, Ms4a5, Mtus1, Mybphl, Myo5c,
Naaladl1, Nanog, Napsa, Nhsl1, Nlrp6, Nmnat1, Noazfp, Nox3, Npl, Npnt, Npvf, OR7C2, Osgin2, Pabpc1l, Pax5, Pcbd1, Pdcd11, Phf21a, Pla2g4b, Pla2g5, Plekho1, Rbp7, Pomp, Pomt1, Prdx4,
Prickle3, Prkaa1, Prmt7, Psd4, Psmd10, Pgf, Ptpn22, Rap1gap2, Rbm38, Rbm8a, Rbmx, Rbpms2, Rgp1, Rgs18, Rgs19, Rhobtb1, Rhou, Rhov, Romo1, Rp1, Rs1, Rtn2, Rxrb, S100a1, Sack1f,
Sae1, Sall2, Sarm1, Scel, Sdsl, SERHL2, Sertad3, Sftpd, Sgo1, Slc13a4, Slc16a1, Slc25a20, SLFN12L, Snf8, Sord, Spata19, Spdya, Spef2, Spp2, St6galnac1, Stab2, Svil, Svopl, Synrg, Tab3,
Tas1r2, Tbp, Tcf19, Tdrd9, Thap12, Tln2, Tlr5, Tlx3, Tmem134, Tmem14c, Tmem150b, Tmem208, Tmem37, Tmem62, Tmigd1, Tmprss4, Tnks2, Tomm22, Triap1, Trim14, Triml1, Trnau1ap, Tspan12, Ttf2, Txnl4a,
Uba3, Ube2g1, Ube2r2, Ube3b, Uck2, Urb2, Uspl1, Vgll4, Vsig1, Vwc2, Wdr70, Wnt10b, Yod1, Yrdc, Zbtb24, Zbtb4, Zfp112, Zfp217, Zfp36l2, Zfp513, Zfp526, Zfp629, Zfp638, Zfyve19, Zkscan6
